Gli2 (GLI-Kruppel family member GLI2)
Mus musculus, RegNetwork

Targets (62):
- Wnt10b (WNT family member 10B)
- Wnt2b (wingless-type MMTV integration siteWNT)
- Gli2 (GLI-Kruppel family member GLI2)
- Gsk3b (glycogen synthase kinase 3 beta)
- Zic1 (zinc finger protein of the cerebellum 1)
- Csnk1g3 (casein kinase 1, gamma 3)
- Btrc (beta-transducin repeat containing protein)
- Wnt9b (WNT family member 9B)
- Hhip (Hedgehog-interacting protein)
- Runx2 (runt related transcription factor 2)
- Pthlh (parathyroid hormone-like peptide)
- Wnt7a (WNT family member 7A)
- Gli3 (GLI-Kruppel family member GLI3)
- Fgf15 (fibroblast growth factor 15)
- Sox2 (SRY (sex determining region Y)-box 2)
- Wnt4 (WNT family member 4)
- Myf5 (myogenic factor 5)
- Pias1 (protein inhibitor of activated STAT 1)
- Csnk1e (casein kinase 1, epsilon)
- Sumo2 (small ubiquitin-like modifier 2)
- Zic2 (zinc finger protein of the cerebellum 2)
- Wnt5b (WNT family member 5B)
- Wnt2 (WNT family member 2)
- Spop (speckle-type BTB/POZ protein)
- Gli1 (GLI-Kruppel family member GLI1)
- Wnt16 (WNT family member 16)
- Chd7 (chromodomain helicase DNA binding protein 7)
- Shh (sonic hedgehog signaling molecule)
- Hdac5 (histone deacetylase 5)
- Stk36 (serine/threonine kinase 36)
- Sufu (SUFU negative regulator of hedgehog signaling)
- Csnk1d (casein kinase 1, delta)
- Bmp4 (bone morphogenetic protein 4)
- Wnt8b (WNT family member 8B)
- Foxa2 (forkhead box A2)
- Bmp2 (bone morphogenetic protein 2)
- Ptch2 (patched 2)
- Ascl1 (achaete-scute family bHLH transcription factor 1)
- Wnt3 (WNT family member 3)
- Prkx (protein kinase, X-linked)
- Wnt6 (WNT family member 6)
- Wnt7b (WNT family member 7B)
- Wnt1 (WNT family member 1)
- Wnt10a (WNT family member 10A)
- Tulp3 (TUB like protein 3)
- Smo (smoothened, frizzled class receptor)
- Hdac4 (histone deacetylase 4)
- Wnt8a (WNT family member 8A)
- Csnk1g2 (casein kinase 1, gamma 2)
- Wnt5a (WNT family member 5A)
- Ccnd2 (cyclin D2)
- Fbxw11 (F-box and WD-40 domain protein 11)
- Ptch1 (patched 1)
- Ubc (ubiquitin C)
- Prkacb (protein kinase, cAMP dependent, catalytic, beta)
- Wnt11 (WNT family member 11)
- Csnk1g1 (casein kinase 1, gamma 1)
- Pou5f1 (POU domain, class 5, transcription factor 1)
- Wnt3a (WNT family member 3A)
- Prkaca (protein kinase, cAMP dependent, catalytic, alpha)
- Csnk1a1 (casein kinase 1, alpha 1)
- Wnt9a (WNT family member 9A)
